Disease: neuronal ceroid lipofuscinosis 8
Species: Homo sapiens
Database: Alliance of Genome Resources disease annotations
Description: A neuronal ceroid lipofuscinosis that is characterized by a late infantile onset of symptoms (seizures or motor impairment followed by mental regression, myoclonus, speech impairment, loss of vision, and personality disorders) and a mixed combination of 'granular,' 'curvilinear,' and 'fingerprint' profile lipopigment patterns and has material basis in homozygous or compound heterozygous mutation in the CLN8 gene on chromosome 8p23.
Identifier: DOID:0110723
Synonyms: CLN8
Parent terms: is a autosomal recessive disease; is a neuronal ceroid lipofuscinosis
Evidence codes: IAGP association of genotype and phenotype; IEA electronic annotation

Associated genes (1):
- CLN8 (CLN8 transmembrane ER and ERGIC protein): implicated, IAGP | implicated via orthology, IEA based on Cln8 (Mmu), cln8 (Dre)
